GO term: calcium ion export across plasma membrane
Species: Sus scrofa
Database: Gene Ontology annotations
Description: The directed movement of calcium ions from inside of a cell, across the plasma membrane and into the extracellular region.
Identifier: GO:1990034
Synonyms: calcium ion efflux from cell; calcium ion export from cell
Parent terms: is a calcium ion transmembrane transport; is a export across plasma membrane
Aspect: biological process
Evidence codes: IBA biological aspect of ancestor; IEA electronic annotation

Genes annotated directly (6):
- ATP2B3 (ATPase plasma membrane Ca2+ transporting 3): involved in, IEA
- SLC24A4 (solute carrier family 24 member 4): involved in, IEA
- SLC35G1 (solute carrier family 35 member G1): involved in, IBA; IEA
- SLC8A1 (solute carrier family 8 member A1): involved in, IBA
- SLC8A2 (solute carrier family 8 member A2): involved in, IBA
- SLC8A3 (solute carrier family 8 member A3): involved in, IBA
